Pons
Mus musculus (genes given as human orthologs), Harmonizome dataset Allen Brain Atlas Adult Mouse Brain Tissue Gene Expression Profiles

A broad mass of chiefly transverse nerve fibers conspicuous on the ventral surface of the brain of man and lower mammals at the anterior end of the medulla oblongata. (BRENDA Tissue and Enzyme Source Ontology, BTO_0001101)

Set type: tissue
Association: gene-tissue associations by differential expression of gene across tissues
Measurement: gene expression by in situ hybridization

High expression (9):
- MTRFR (mitochondrial translation release factor in rescue)
- METTL21C (methyltransferase 21C, AARS1 lysine)
- IRX2 (iroquois homeobox 2)
- ALDOC (aldolase, fructose-bisphosphate C)
- RAB30 (RAB30, member RAS oncogene family)
- PCMTD1 (protein-L-isoaspartate (D-aspartate) O-methyltransferase domain containing 1)
- CA13 (carbonic anhydrase 13)
- PDGFRL (platelet derived growth factor receptor like)
- ZCWPW1 (zinc finger CW-type and PWWP domain containing 1)

Low expression (92):
CCDC175, IL17F, PRR15L, RCCD1, LYPD8, BHLHE23, RGS9BP, SLC13A2, OSMR, ALAS2, GFER, PIGW, SLC12A1, STAG3, GPR33, WIF1, SLC2A9, VANGL1, MYO1H, SLC26A1, PCDHB5, E2F5, SNAPC2, RHBG, GNRH1,
CALCRL, ACVR2B, ALPK1, TAS2R10, SPIN4, VPS51, PCDH8, ADORA2A, CRY1, CCDC169-SOHLH2, TDP1, SLC6A18, LY96, ANKRD1, TMEM179B, POLQ, ZNF286A, GDA, MGAM, GLIPR2, TOP2B, TFAP2E, CCND2, SPEF2, DCLRE1C,
PUS3, SLCO1B3, LOC101928761, CUZD1, CCDC57, NLRP3, C11orf91, PRC1, GAL3ST2, VAX1, LAPTM5, CENPO, CEP112, GPR35, CRYZL1, HUS1B, GABRR2, KISS1, KRT1, YPEL1, TRPM1, KNL1, GUF1, SLC10A1, PGLYRP3,
THEMIS, RIC1, GPRC5A, TERB1, TREM1, SLC37A1, SNAI3, ACTRT3, INS, SPIB, PRSS33, LRRC8B, ERBIN, CACNA2D4, GPR55, CABYR, TRAF4
